Disease: otopalatodigital syndrome spectrum disorder
Species: Caenorhabditis elegans
Database: Alliance of Genome Resources disease annotations
Description: A bone development disease characterized by typical facial anomalies and a generalized bone dysplasia with osteodysplastic changes with skeletal dysplasia developing as varying combinations and degrees of undertubulation of the long bones, cortical irregularity and campomelia. Most but not all subtypes are associated with mutations in FLNA on chromosome Xq28.
Identifier: DOID:0111782
Synonyms: fronto-otopalatodigital osteodysplasia; OPD spectrum disorder; OPSD; otopalatodigital spectrum disorder; OTOPALATODIGITAL SYNDROME
Parent terms: is a osteochondrodysplasia; is a Congenital Hand Deformities; is a Craniofacial Abnormalities
Child terms with annotated genes: otopalatodigital syndrome type 1 (1); otopalatodigital syndrome type 2 (1); frontometaphyseal dysplasia (2); Melnick-Needles syndrome (1)
Evidence codes: IEA electronic annotation

Associated genes (1):
- fln-1 (Calponin-homology (CH) domain-containing protein;FiLamiN (actin binding protein) homolog): implicated via orthology, IEA based on FLNA (Hsa)

Further genes annotated to more specific terms (1):
- Y105C5A.24 (Protein kinase domain-containing protein)
